hsa-miR-4418
Homo sapiens, Harmonizome dataset TargetScan Predicted Nonconserved microRNA Targets

Link: http://www.targetscan.org/cgi-bin/targetscan/vert_70/targetscan.cgi?mirg=hsa-miR-4418
Set type: microRNA
Association: target gene-microRNA associations predicted using nonconserved miRNA seed sequences
Measurement: association by computational motif search

Genes (562):
NDUFA9, ZNF470, TNFRSF19, ARF6, MED28, OPN3, ARFIP1, ZNF423, CLSPN, RAB37, SLC25A5, ANO9, NUP35, GTF2IRD2, IP6K3, TAF9B, TBCC, GTF2IRD2B, TP53TG3B, TP53TG3C, LINC02860, ERLIN2, LILRB1, NUDT7, GARIN6,
TP53TG3, CIMIP6, BUD23, UGP2, PIEZO2, CTR9, TMEM26, KCTD8, ADGRD1, ZFP41, SLC25A38, RIPK2, UFSP2, MPC1, EMP2, SLC6A5, CHRDL1, MAP4K3, NXN, MTMR8, ELP3, SETD4, SCAMP1, SPEN, RAVER2,
POFUT3, MFF, PPP1R3F, NFXL1, SMC2, SLC25A13, LYSMD4, STPG4, MTMR10, ACLY, AMOTL1, FAM153A, CCNJ, KDM4E, TMEM209, RCOR3, SELP, ZNF684, SYNJ2BP, CRIPT, CELA1, DPYD, TMEM200A, ASCC3, RNF139,
CD24, LSM5, RIT1, PDF, POLR3F, C14orf39, AGAP9, STYK1, STK38L, COG8, ASPG, PRELID1, MBL2, ZNF551, KATNBL1, RNGTT, RPS10-NUDT3, FAM153CP, PPP2R5A, PTPRZ1, ENDOD1, ITPR2, KRTAP4-4, ZFP90, MXRA5,
RBM22, DDX23, CYB561D1, GFOD1, ZNF641, NUDT3, ANKMY2, HYOU1, GMPR2, AMER1, IBTK, LUZP4, FGF2, IQCB1, CTNS, NPIPA1, LCOR, PTPRD, VCP, SLC36A3, WDR72, TRIM40, TCIM, TTPA, INHBA,
CHRNE, PLG, SFTPB, CEP44, PAQR3, ARHGEF2, CC2D2B, FAM13A, MRPS6, UFC1, ZPLD1, ZNF554, ZBTB8B, DDX18, NID1, RIMKLA, AHI1, TBX1, TMEM207, SLC41A3, RMND5A, BBS12, DROSHA, CRYBG1, AP5Z1,
SLC4A2, TCEANC2, ABCA13, AADAT, TUBB3, MAPK10, ZNF331, IL1RN, NAP1L1, SNED1, RTKN2, CDC14A, DMRT2, ACSL6, PSMB2, RHOC, USP15, UBR7, ORMDL1, MAVS, NES, ABTB2, TRIM48, CASC3, TMEM221,
DNAJC25, SH3GL2, VPS8, CDKN2D, CDK15, ARHGAP5, ACBD6, ACBD3, MAN1A1, MBOAT2, MTTP, C1QTNF2, BAIAP2, OR11A1, GARIN3, SLC38A9, FANCA, FST, SPDL1, DDX46, LY9, SLC26A7, SOX13, TRIM2, SPATC1L,
PSTPIP2, OGG1, PAFAH2, TRIM38, SLC35B2, GFRAL, ATP11B, RADX, MYO5A, ZC3H12D, KRT79, AGMAT, CEP152, AMPD2, MEIG1, CSTF3, SELPLG, ABCD3, TRADD, NPIPB3, RNLS, UBXN2B, TIGD2, LSM14A, CAMK2D,
SMAD5, CERT1, AK4, NSMCE2, HTT, ACTMAP, RNFT1, ARHGAP19, UBE2G2, PDCD2, TGIF2, ATP11C, TBXT, ZC3HAV1, TPRX1, TDP2, SYN2, SVIP, RASAL1, SLC12A6, OCM, GRIA4, HTRA3, C20orf202, TPST1,
SDR39U1, N4BP2, C10orf95, CDKL4, PFN2, TRIM52, SERP1, TRIM59, MARCHF5, MAGEC1, LRRN3, SLC25A32, GATB, EDIL3, TOPORS, CALD1, C6orf47, MSL3, ZNF625, RBPMS, LILRB2, DLX2, ASB14, AGAP4, ZNF106,
DICER1, ARMC6, PPP1R8, AGAP11, PARP11, AGAP6, OCM2, CAVIN1, GNE, AGAP5, MAML3, SMYD1, SYT16, ZNF501, EGLN3, TRIM67, C22orf23, THUMPD1, MYBL1, ZFTA, ZNF772, KRTAP3-3, OR13A1, KBTBD12, FAM76B,
FDXACB1, POLR1D, CLCN6, ASGR1, MAML2, NSUN4, PCDHB7, ACTL10, HACD3, CTDSPL2, AGAP7P, IDH1, TMEM41A, MEF2A, HAUS4, PRRC2B, ID2, RPL15, MED13L, SPATS2, LILRB5, KDM4C, KCND2, ZNF521, TOX3,
PNMA8B, ZNF587, CC2D1B, CTPS1, COX11, CERS3, NNT, MPZL1, KIF2B, LRRFIP1, CCDC22, COQ7, HLA-DPA1, RABIF, TMEM67, EPHA6, CLIC2, RAB8B, DYTN, YAF2, LYSET, RGS2, QSER1, BRD2, QKI,
POLR2K, MAPRE2, UBXN6, GPA33, CHORDC1, TSHZ3, ADNP2, P2RX7, PKP2, FLVCR1, SEMA6C, CNTNAP3, PNMA1, CNTNAP3B, SLC9B1, SLC35E4, SCML4, ATP8A1, RFWD3, PRKD3, SLC1A4, STS, UTY, ZMYM6, PPP1R26,
SEPSECS, TOMM70, FLI1, ENPP1, FANCM, ADAMTS9, TRAM1, MRPL19, NFIB, SLC39A14, ATAD1, HHAT, MMP20, CEACAM5, SYT15, HSPA12A, F7, CLEC6A, NIT1, RS1, TDRKH, KPNA3, ERCC4, PAQR8, CALML3,
PPP2R1B, C5AR1, STKLD1, KBTBD11, GOLT1B, NFATC2IP, RIC1, UBAC2, C20orf203, WDCP, ZNF322P1, BUB3, PGRMC1, BECN1, WIPF3, ESRP2, AASDHPPT, EXOC3L4, EGF, POLE3, RNF111, CAPN6, TKTL2, PLAG1, SDC2,
IQSEC1, HIPK1, NPL, ATP9B, MAP3K7, ORMDL2, PDLIM3, CCBE1, PEX13, NMNAT1, RGPD1, VDAC2, IL5, FEM1A, AWAT2, PALM2AKAP2, DEFB121, NXPH2, PODXL, FAM177B, PPP1R1A, TRIM56, DPY19L3, POLD3, KRT20,
KCNS2, RPGR, CTNNA1, CHSY3, CENPV, SORCS1, RTL4, UBE2D4, NEU3, PRKAG3, BCAP29, OSBPL1A, CRIM1, PDE11A, TRIM9, SLC66A3, NOS1, SLC5A12, MTHFD1L, SLC25A21, RYR3, SYNGR2, SNX3, MORN4, CEACAM1,
C10orf88, HECW2, SQOR, THUMPD3, GABRP, CCT6A, CAPN7, AIM2, TTC4, TMEM164, TBC1D1, PRRT1, RPS6KA6, CRX, GPR63, CACNB1, L3MBTL3, NLE1, ZNF84, CCDC144NL, MYLK4, FAM91A1, RAB23, TMEM203, RPL36A,
FNIP1, PPP1R3C, INA, DCLRE1C, ZHX1, COG6, MAPKAP1, FRMPD2, C1orf162, NPC1L1, FTSJ1, PHETA2, GPR137C, RAPH1, DNAH12, ZKSCAN2, COL22A1, NHS, ZNF471, REX1BD, MGAT4A, PIP4K2B, FAM120A, SEPTIN6, RBM19,
UPK1B, ANKRD10, MSTN, KDM3A, B3GALT2, CELSR1, ZNF721, SUDS3, DYNC1I1, BCL9, RIN2, A4GNT, AKR7L, MTERF3, KANSL2, C15orf61, JKAMP, GRB10, CCNYL1, KDM5B, HBP1, WWC1, ADAM33, RAD52, ZCCHC2,
SYNPR, LNP1, NRGN, KRTAP6-3, UEVLD, KCNG3, ZNF561, ZNF134, HLA-DOB, CDK17, RB1CC1, PTGS1
